Organism: Mus musculus
Source: miEAA, GO Annotations indirect mature

microRNAs (4):
mmu-miR-145a-5p mmu-miR-301b-3p mmu-miR-15a-5p mmu-miR-448-5p

microRNA set: protein targeting to lysosome involved in chaperone-mediated autophagy (GO:0061740)
